# sterol homeostasis

Organism: Canis lupus familiaris
Source: Gene Ontology annotations
Aspect: biological process
Evidence codes: IEA electronic annotation

Any process involved in the maintenance of an internal steady state of sterol within an organism or cell.

Genes annotated directly (2):
- RAB18 (RAB18, member RAS oncogene family): involved in, IEA
- ABCD1 (ATP binding cassette subfamily D member 1): involved in, IEA

Further genes annotated to more specific terms (51):
APOA5 CYP7A1 HNF4A OSBPL1A PNLIPRP3 TTC39B RILP ABCG1 PLA2G12B LPL MED13 ANGPTL3 SOAT1 PLPP6 LRP5 ABCA5 DGAT2 MYLIP HSDL2 APOA2 DCTN1 LDLRAP1 CYP39A1 NR1H4 EHD1
ABCG8 APOC3 TTC39D ABCA1 MTTP LDAH APOA1 ABCB11 NR1D1 ABCG4 PLA2G10 LIMA1 APOB EPHX2 SOAT2 ABCG5 APOE NPC1 NPC1L1 LIPG LAMTOR1 CYP7B1 NR1H2 APOA4 LOC607038
LIPC

Identifier: GO:0055092
Parent terms: is a lipid homeostasis
Child terms with annotated genes: cholesterol homeostasis (51)
